RO3206145-001
Homo sapiens, Probes & Drugs

Targets (13):
- CSNK1D (casein kinase 1 delta): inhibitor; biochemical pActivity 7.44
- CSNK1E (casein kinase 1 epsilon): inhibitor; biochemical pActivity 7.0
- MAPK10 (mitogen-activated protein kinase 10): inhibitor; biochemical pActivity 6.0
- MAPK11 (mitogen-activated protein kinase 11): inhibitor; biochemical pActivity 7.29
- MAPK12 (mitogen-activated protein kinase 12): cellular pActivity 7.72
- MAPK13 (mitogen-activated protein kinase 13): cellular pActivity 7.72
- MAPK14 (mitogen-activated protein kinase 14): inhibitor; biochemical pActivity 7.31
- MAPK9 (mitogen-activated protein kinase 9): inhibitor; biochemical pActivity 6.67
- MAPKAPK2 (MAPK activated protein kinase 2): inhibitor; biochemical pActivity 6.99
- NLK (nemo like kinase): inhibitor; biochemical pActivity 5.81
- PRKD2 (protein kinase D2): inhibitor; biochemical pActivity 5.86
- PRKD3 (protein kinase D3): inhibitor; biochemical pActivity 5.73
- RIPK2 (receptor interacting serine/threonine kinase 2): inhibitor; biochemical pActivity 6.36
